Organism: Mus musculus
Source: Mouse Genome Informatics, Mammalian Phenotype annotations of single-gene genotypes

Genes whose perturbation gives this phenotype (22):
- ap (alopecia periodica): ap/ap
- Egfr (epidermal growth factor receptor): Egfr<wa2>/Egfr<wa2>
- Cux1 (cut-like homeobox 1): Cux1<tm1Mbu>/Cux1<tm1Mbu> PMID:11544187
- Gata3 (GATA binding protein 3): Gata3<jal>/Gata3<jal>
- Acd (adrenocortical dysplasia): Acd<acd>/Acd<acd>
- Lbr (lamin B receptor): Lbr<ic>/Lbr<ic>
- Prss8 (serine protease 8 (prostasin)): Prss8<tm1.1Bug>/Prss8<tm1.1Bug> PMID:24706745
- Adam17 (a disintegrin and metallopeptidase domain 17): Adam17<tm1Imx>/Adam17<tm1Imx> PMID:9812885
- Hr (Hr, lysine demethylase and nuclear receptor corepressor): Hr<N>/Hr<N> PMID:6863894; Hr<N>/Hr<+> PMID:6863894
- Dsg4 (desmoglein 4): Dsg4<lah>/Dsg4<lah> PMID:8752833
- Msx2 (msh homeobox 2): Msx2<tm1Rilm>/Msx2<tm1Rilm> PMID:11744114
- Gtf2ird1 (general transcription factor II I repeat domain-containing 1): Gtf2ird1<tm1Hrd>/Gtf2ird1<tm1Hrd> PMID:22198572
- Ctsl (cathepsin L): Ctsl<tm1Alpk>/Ctsl<tm1Alpk> PMID:15154914
- Pou3f4 (POU domain, class 3, transcription factor 4): Pou3f4<tm1Cren>/Y PMID:10407036
- Sp6 (trans-acting transcription factor 6): Sp6<tm1.1Ibmm>/Sp6<tm1.1Ibmm> PMID:18297738
- Foxn1 (forkhead box N1): Foxn1<nu>/Foxn1<nu> PMID:5980117; Foxn1<nu-2J>/Foxn1<nu-2J>
- Shby: Shby/Shby
- Barx2 (BarH-like homeobox 2): Barx2<tm1Rsd>/Barx2<tm1Rsd> PMID:15728386
- Orai1 (ORAI calcium release-activated calcium modulator 1): Orai1<tm1Rao>/Orai1<tm1Rao> PMID:18591248
- spc (sparse coat): spc/spc
- Sox18 (SRY (sex determining region Y)-box 18): Sox18<Ra-Op>/Sox18<+>; Sox18<Ra-J>/Sox18<+>
- Tmprss13 (transmembrane protease, serine 13): Tmprss13<tm1Dgen>/Tmprss13<tm1Dgen> PMID:24832573

Phenotype: short vibrissae
decreased length of the stiff hairs projecting from the face around the nose of most mammals which act as touch receptors
Identifier: MP:0001282
Synonyms: decreased contour hair length; decreased sinus hair length; decreased touch hair length; decreased whisker length; short contour hair; short sinus hair
Parent terms: is a abnormal vibrissa morphology
